Organism: Homo sapiens
Source: Harmonizome dataset PFOCR Pathway Figure Associations 2023
Set type: pathway

Genes (16):
- FGF8 (fibroblast growth factor 8)
- WNT3A (Wnt family member 3A)
- NKD1 (NKD inhibitor of Wnt signaling pathway 1)
- APC (APC regulator of Wnt signaling pathway)
- DUSP6 (dual specificity phosphatase 6)
- FGFR1 (fibroblast growth factor receptor 1)
- SPRY2 (sprouty RTK signaling antagonist 2)
- SPRY4 (sprouty RTK signaling antagonist 4)
- HES7 (hes family bHLH transcription factor 7)
- NRARP (NOTCH regulated ankyrin repeat protein)
- TF (transferrin)
- LEF1 (lymphoid enhancer binding factor 1)
- LFNG (LFNG O-fucosylpeptide 3-beta-N-acetylglucosaminyltransferase)
- AXIN2 (axin 2)
- NOTCH1 (notch receptor 1)
- DUSP4 (dual specificity phosphatase 4)

Gene list: PMC2954312__F2
Crosstalk between the three distinct oscillators that function in the mouse PSM.(a) Schematic diagram of a signalling and a responding cell in the mouse PSM, detailing cyclic genes of the Notch, Fgf and Wnt pathways (Pathway Figure Optical Character Recognition, )
Study: PMC2954312
Link: https://pfocr.wikipathways.org/figures/PMC2954312__F2.html
